# autosomal dominant primary microcephaly 26

Organism: Xenopus laevis
Source: Alliance of Genome Resources disease annotations
Evidence codes: IEA electronic annotation

A primary microcephaly that is characterized by progressive microcephaly beginning at birth and associated with global developmental delay with variably impaired intellectual development and that has material basis in heterozygous mutation in the LMNB1 gene on chromosome 5q23.

Associated genes (2):
- lmnb1.L (lamin B1 L homeolog): implicated via orthology, IEA based on LMNB1 (Hsa)
- lmnb1.S (lamin B1 S homeolog): implicated via orthology, IEA based on LMNB1 (Hsa)

Identifier: DOID:0051037
Synonyms: LMNB1-RELATED PRIMARY MICROCEPHALY; MCPH26; MICROCEPHALY 26, PRIMARY, AUTOSOMAL DOMINANT; primary autosomal dominant microcephaly 26
Parent terms: is a autosomal dominant primary microcephaly
